TG(18:4(6Z,9Z,12Z,15Z)/22:6(4Z,7Z,10Z,13Z,16Z,19Z)/22:6(4Z,7Z,10Z,13Z,16Z,19Z))
Homo sapiens, Harmonizome dataset HMDB Metabolites of Enzymes

Link: http://www.hmdb.ca/metabolites/HMDB55529
Set type: metabolite
Association: protein-metabolite associations by manual literature curation
Measurement: association by literature curation

Genes (34):
APOA1, APOA4, APOA5, APOB, APOC3, APOE, CD36, CEL, CES1, CETP, CPT1A, CPT1B, CPT2, DGAT1, DGAT2, LIPA, LIPC, LIPE, LIPF, LIPG, LPL, MGLL, MOGAT1, MOGAT2, MOGAT3,
MTTP, P4HB, PLB1, PNLIP, PNLIPRP1, PNLIPRP2, PNPLA3, PNPLA4, SLC27A1
